Pathway: NAD de novo biosynthesis
Species: Homo sapiens
Database: Biocyc, Enrichment Map gene sets
Identifier: NADSYN-PWY

Genes (12):
AFMID, HAAO, IDO1, IDO2, KMO, KYNU, NADSYN1, NMNAT1, NMNAT2, NMNAT3, QPRT, TDO2
